# non-classical arabinogalactan protein metabolic process

Organism: Arabidopsis thaliana
Source: Gene Ontology annotations
Aspect: biological process
Evidence codes: IDA direct assay

The chemical reactions and pathways involving a cell wall arabinogalactan II glycoprotein where other amino acids besides Hyp, Ala, Ser, Thr and Gly can be present and grouped into regions, such as a Cys-rich or Asn-rich domains.

Genes annotated directly (1):
- AT1G33430 (Galactosyltransferase family protein): acts upstream of or within, IDA PMID:27837085

Identifier: GO:0010407
Synonyms: non-classical arabinogalactan protein metabolism
Parent terms: is a arabinogalactan protein metabolic process
